microRNA set: RABGGTA
Species: Homo sapiens
Database: miEAA, miRTarBase mature

microRNAs (1):
- hsa-miR-26b-5p
